# Hemolytic-Uremic Syndrome

Organism: Homo sapiens
Source: DisGeNET, curated associations
Class: Disease or Syndrome

Associated genes (11):
- CD46 (CD46 molecule): score 0.50; GENOMICS_ENGLAND; 1 papers
- C3 (complement C3): score 0.41; GENOMICS_ENGLAND; 1 papers
- DGKE (diacylglycerol kinase epsilon): score 0.41; GENOMICS_ENGLAND; 1 papers
- CFB (complement factor B): score 0.40; GENOMICS_ENGLAND; 1 papers
- IL1B (interleukin 1 beta): score 0.33; CTD; 1 papers
- IL6 (interleukin 6): score 0.33; CTD; 1 papers
- TNF (tumor necrosis factor): score 0.31; CTD; 1 papers
- ALB (albumin): score 0.30; CTD; 1 papers
- NQO1 (NAD(P)H quinone dehydrogenase 1): score 0.30; CTD; 1 papers
- EPO (erythropoietin): score 0.30; CTD; 1 papers
- IL1A (interleukin 1 alpha): score 0.30; CTD; 1 papers

UMLS: C0019061
